# Membrane Protein Intracellular Domain Proteolysis (GO:0031293)

Organism: Homo sapiens
Source: Enrichr library GO Biological Process 2026
Set type: genes annotated to a Gene Ontology biological process
Resource: http://www.geneontology.org/

Genes (15):
- ADAM9 (ADAM metallopeptidase domain 9)
- APH1A (aph-1A gamma-secretase subunit)
- HM13 (histocompatibility minor 13)
- MBTPS1 (membrane bound transcription factor peptidase, site 1)
- MBTPS2 (membrane bound transcription factor peptidase, site 2)
- MMP7 (matrix metallopeptidase 7)
- NCSTN (nicastrin)
- PSEN1 (presenilin 1)
- PSEN2 (presenilin 2)
- PSENEN (presenilin enhancer, gamma-secretase subunit)
- RHBDD1 (rhomboid domain containing 1)
- SPPL2A (signal peptide peptidase like 2A)
- SPPL2B (signal peptide peptidase like 2B)
- SPPL2C (signal peptide peptidase like 2C)
- TGFB1 (transforming growth factor beta 1)
